Organism: Homo sapiens
Source: Enrichr library GWAS Catalog 2025
Set type: genes mapped to variants associated with a trait
Resource: https://www.ebi.ac.uk/gwas

Genes (43):
- ACBD4 (acyl-CoA binding domain containing 4)
- AGAP1 (ArfGAP with GTPase domain, ankyrin repeat and PH domain 1)
- ARID3B (AT-rich interaction domain 3B)
- ASB18 (ankyrin repeat and SOCS box containing 18)
- C1QL1 (complement C1q like 1)
- CCDC33 (coiled-coil domain containing 33)
- CCND1 (cyclin D1)
- CLK3 (CDC like kinase 3)
- CYP11A1 (cytochrome P450 family 11 subfamily A member 1)
- DCAKD (dephospho-CoA kinase domain containing)
- EDC3 (enhancer of mRNA decapping 3)
- EDNRB (endothelin receptor type B)
- EFTUD2 (elongation factor Tu GTP binding domain containing 2)
- EPAS1 (endothelial PAS domain protein 1)
- FGF19 (fibroblast growth factor 19)
- FGF3 (fibroblast growth factor 3)
- FGF4 (fibroblast growth factor 4)
- FMNL1 (formin like 1)
- FRMD4A (FERM domain containing 4A)
- GATA3 (GATA binding protein 3)
- GBX2 (gastrulation brain homeobox 2)
- GFAP (glial fibrillary acidic protein)
- GNG2 (G protein subunit gamma 2)
- HEXIM1 (HEXIM P-TEFb complex subunit 1)
- HEXIM2 (HEXIM P-TEFb complex subunit 2)
- KIF18B (kinesin family member 18B)
- KLF12 (KLF transcription factor 12)
- LTO1 (LTO1 maturation factor of ABCE1)
- NID2 (nidogen 2)
- NMT1 (N-myristoyltransferase 1)
- NRP2 (neuropilin 2)
- PARD3B (par-3 family cell polarity regulator beta)
- PLCD3 (phospholipase C delta 3)
- PRKCE (protein kinase C epsilon)
- PRPF18 (pre-mRNA processing factor 18)
- ROBO1 (roundabout guidance receptor 1)
- RTRAF (RNA transcription, translation and transport factor)
- SCEL (sciellin)
- SEMA7A (semaphorin 7A (JohnMiltonHagen blood group))
- SHROOM3 (shroom family member 3)
- SLAIN1 (SLAIN family member 1)
- SPATA32 (spermatogenesis associated 32)
- UBL7 (ubiquitin like 7)

Gene list: CRANIOFACIAL MICROSOMIA
